Organism: Danio rerio
Source: Gene Ontology annotations
Aspect: biological process
Evidence codes: ISS sequence or structural similarity

Genes annotated directly (1):
- c1qtnf12 (C1q and TNF related 12): involved in, ISS

Further genes annotated to more specific terms (2):
crebl2, pid1

GO term: regulation of D-glucose import across plasma membrane
Any process that modulates the frequency, rate or extent of the import of the hexose monosaccharide glucose into a cell.
Identifier: GO:0046324
Synonyms: regulation of glucose import; regulation of glucose uptake
Parent terms: is a regulation of D-glucose transmembrane transport
Regulates: regulates D-glucose import across plasma membrane
Child terms with annotated genes: negative regulation of D-glucose import across plasma membrane (1); positive regulation of D-glucose import across plasma membrane (1)
